GO term: adenyl ribonucleotide binding
Species: Xenopus laevis
Database: Gene Ontology annotations
Description: Binding to an adenyl ribonucleotide, any compound consisting of adenosine esterified with (ortho)phosphate or an oligophosphate at any hydroxyl group on the ribose moiety.
Identifier: GO:0032559
Parent terms: is a adenyl nucleotide binding; is a purine ribonucleotide binding
Child terms with annotated genes: ATP binding (1435); AMP binding (4); cAMP binding (3); ADP binding (3)
Aspect: molecular function
Further genes annotated only to more specific terms: 1437
Evidence codes: IEA electronic annotation

Genes annotated directly (2):
- atp5f1a.S (ATP synthase F1 subunit alpha S homeolog): enables, IEA
- atp5f1a.L (ATP synthase F1 subunit alpha L homeolog): enables, IEA
